LZIC (Homo sapiens): relations recorded in curated interaction databases

LZIC interacts with CAST (BioGRID) [PMID 26344197]; CCDC174 (BioGRID) [PMID 35831314]; CCNC (IntAct/BioGRID) [PMID 28514442]; CDK19 (BioGRID) [PMID 28514442]; CDK8 (IntAct/BioGRID) [PMID 28514442]; CFTR (IntAct) [PMID 36012204]; FGB (IntAct/BioGRID) [PMID 28514442, 33961781]; FSD1 (IntAct/BioGRID) [PMID 28514442, 33961781]; GINS2 (IntAct/BioGRID) [PMID 28514442]; GINS4 (IntAct/BioGRID) [PMID 28514442]; IKBKG (IntAct/BioGRID) [PMID 20098747]; JPH3 (IntAct) [PMID 32814053]; MBD5 (IntAct/BioGRID) [PMID 28514442, 33961781]; METTL26 (BioGRID) [PMID 33961781]; NAA40 (BioGRID) [PMID 33916271]; PML (BioGRID) [PMID 34795231]; PRNP (IntAct/BioGRID) [PMID 29791485]; RPL35A (BioGRID) [PMID 33961781]; SCLT1 (IntAct/BioGRID) [PMID 26638075]; VCP (IntAct/BioGRID) [PMID 27762274, 32814053]; ZNF558 (IntAct/BioGRID) [PMID 32296183]; ZRANB1 (BioGRID) [PMID 35944360].